GO term: regulation of mitochondrial membrane potential
Species: Rattus norvegicus
Database: Gene Ontology annotations
Description: Any process that modulates the establishment or extent of the mitochondrial membrane potential, the electric potential existing across the mitochondrial membrane arising from charges in the membrane itself and from the charges present in the media on either side of the membrane.
Identifier: GO:0051881
Parent terms: is a regulation of membrane potential
Child terms with annotated genes: negative regulation of mitochondrial membrane potential (14); positive regulation of mitochondrial membrane potential (15); mitochondrial depolarization (8); regulation of mitochondrial depolarization (22)
Aspect: biological process
Evidence codes: IBA biological aspect of ancestor; IDA direct assay; IEA electronic annotation; IMP mutant phenotype; ISO sequence orthology; ISS sequence or structural similarity

Genes annotated directly (10):
- Ppid (peptidylprolyl isomerase D): involved in, IMP PMID:12077116
- Bax (BCL2 associated X, apoptosis regulator): involved in, ISS; ISO
- Bcl2 (BCL2, apoptosis regulator): involved in, ISO; ISS PMID:9843949
- Sod1 (superoxide dismutase 1): involved in, ISS; IEA; ISO
- Adora2a (adenosine A2a receptor): involved in, IDA PMID:15211592
- Park7 (Parkinsonism associated deglycase): involved in, ISS; ISO
- Smad3 (SMAD family member 3): involved in, IMP PMID:11839804
- AABR07001519.1: involved in, IEA
- Tusc2 (tumor suppressor 2, mitochondrial calcium regulator): acts upstream of or within, ISO | involved in, IBA
- Mpv17 (mitochondrial inner membrane protein MPV17): involved in, ISS; ISO

Genes annotated directly: acts upstream of or within, ISO (11):
Clic1, Dynll1, Lipa, Ndufs4, Ndufs6, Pank2, Sod2, Spart, Tspan4, Tspan9, Ubb

Genes annotated directly: involved in, IEA; ISO (9):
- Mul1 (mitochondrial E3 ubiquitin protein ligase 1)
- Pid1 (phosphotyrosine interaction domain containing 1)
- Prkn (parkin RBR E3 ubiquitin protein ligase)
- Stox1 (storkhead box 1)
- Bco2 (beta-carotene oxygenase 2)
- Slc4a11 (solute carrier family 4 member 11)
- Oprd1 (opioid receptor, delta 1)
- Pink1 (PTEN induced kinase 1)
- Ucp2 (uncoupling protein 2)

Genes annotated directly: involved in, ISO (7):
Bak1, Bcl2l1, Ccn6, Mir451a, Ppa2, Prdx3, Pycr1

Shown not to apply (1):
- Bax : acts upstream of or within, ISO

Further genes annotated to more specific terms (55):
- Abcd1 (ATP binding cassette subfamily D member 1)
- Adcy10 (adenylate cyclase 10)
- Akt1 (AKT serine/threonine kinase 1)
- Alb (albumin)
- Alox12 (arachidonate 12-lipoxygenase, 12S type)
- Arl6ip5 (ARF like GTPase 6 interacting protein 5)
- Atp5if1 (ATP synthase inhibitory factor subunit 1)
- Bad (BCL2-associated agonist of cell death)
- Bid (BH3 interacting domain death agonist)
- Bnip3 (BCL2 interacting protein 3)
- Bnip3l (BCL2 interacting protein 3 like)
- Bok (BCL2 family apoptosis regulator BOK)
- Casp1 (caspase 1)
- Cck (cholecystokinin)
- Cdkn2a (cyclin-dependent kinase inhibitor 2A)
- Col6a1 (collagen type VI alpha 1 chain)
- Ctns (cystinosin, lysosomal cystine transporter)
- Dcn (decorin)
- Gclc (glutamate-cysteine ligase, catalytic subunit)
- Gclm (glutamate cysteine ligase, modifier subunit)
- Got1 (glutamic-oxaloacetic transaminase 1)
- Gsk3b (glycogen synthase kinase 3 beta)
- Hnf1a (HNF1 homeobox A)
- Hsh2d (hematopoietic SH2 domain containing)
- Kcnq2 (potassium voltage-gated channel subfamily Q member 2)
- Kcnq3 (potassium voltage-gated channel subfamily Q member 3)
- Kdr (kinase insert domain receptor)
- Lrrk2 (leucine-rich repeat kinase 2)
- Mapt (microtubule-associated protein tau)
- Mfn1 (mitofusin 1)
- Mfn2 (mitofusin 2)
- Mir320a (microRNA 320a)
- Mllt11 (MLLT11, transcription factor 7 cofactor)
- Mtch2 (mitochondrial carrier 2)
- Myc (MYC proto-oncogene, bHLH transcription factor)
- Myoc (myocilin)
- Ndufc2 (NADH:ubiquinone oxidoreductase subunit C2)
- Ngfr (nerve growth factor receptor)
- Nnt (nicotinamide nucleotide transhydrogenase)
- Oga (O-GlcNAcase)
- P2rx7 (purinergic receptor P2X 7)
- Parp1 (poly (ADP-ribose) polymerase 1)
- Pip5kl1 (phosphatidylinositol-4-phosphate 5-kinase-like 1)
- Pmaip1 (phorbol-12-myristate-13-acetate-induced protein 1)
- Ppif (peptidylprolyl isomerase F)
- Ppp2r3c (protein phosphatase 2, regulatory subunit B'', gamma)
- Prkce (protein kinase C, epsilon)
- Rbfox2 (RNA binding fox-1 homolog 2)
- Rnf122 (ring finger protein 122)
- Sirt1 (sirtuin 1)
- Slc25a27 (solute carrier family 25, member 27)
- Src (SRC proto-oncogene, non-receptor tyrosine kinase)
- Trpv1 (transient receptor potential cation channel, subfamily V, member 1)
- Tspo (translocator protein)
- Vcp (valosin-containing protein)
